Organism: Canis lupus familiaris
Source: Gene Ontology annotations
Aspect: molecular function
Evidence codes: IEA electronic annotation

Genes annotated directly (1):
- SLC16A9 (solute carrier family 16 member 9): enables, IEA

Further genes annotated to more specific terms (1):
SLC6A8

GO term: creatine transmembrane transporter activity
Enables the transfer of creatine from one side of a membrane to the other. Creatine is a compound synthesized from the amino acids arginine, glycine, and methionine that occurs in muscle.
Identifier: GO:0005308
Parent terms: is a monocarboxylic acid transmembrane transporter activity; is a modified amino acid transmembrane transporter activity
Child terms with annotated genes: creatine:sodium symporter activity (1)
